# CYLD

Organism: Homo sapiens
Source: miEAA, miRTarBase mature

microRNAs (69):
hsa-miR-4756-5p, hsa-miR-3685, hsa-miR-126-5p, hsa-miR-6754-5p, hsa-miR-3140-5p, hsa-miR-6873-3p, hsa-miR-4739, hsa-miR-5571-3p, hsa-miR-17-5p, hsa-miR-378a-5p, hsa-miR-4768-5p, hsa-miR-519d-3p, hsa-miR-329-3p, hsa-miR-362-3p, hsa-miR-6845-3p, hsa-miR-7154-3p, hsa-miR-4441, hsa-miR-7106-5p, hsa-miR-4528, hsa-miR-7110-3p, hsa-miR-4757-5p, hsa-miR-1200, hsa-miR-93-5p, hsa-miR-1245b-5p, hsa-miR-4301,
hsa-miR-500a-5p, hsa-miR-603, hsa-miR-362-5p, hsa-miR-8485, hsa-miR-6817-3p, hsa-miR-3156-3p, hsa-miR-130b-3p, hsa-miR-3667-3p, hsa-miR-16-5p, hsa-miR-6781-3p, hsa-miR-15b-5p, hsa-miR-1236-3p, hsa-miR-765, hsa-miR-5011-5p, hsa-miR-2682-3p, hsa-miR-384, hsa-miR-197-3p, hsa-miR-5580-3p, hsa-miR-1321, hsa-miR-4270, hsa-miR-942-5p, hsa-miR-3142, hsa-miR-20a-5p, hsa-miR-20b-5p, hsa-miR-335-3p,
hsa-miR-4789-5p, hsa-miR-6833-3p, hsa-miR-605-5p, hsa-miR-6744-3p, hsa-miR-195-5p, hsa-miR-182-5p, hsa-miR-106b-5p, hsa-miR-188-3p, hsa-miR-922, hsa-miR-211-3p, hsa-miR-7975, hsa-miR-15a-5p, hsa-miR-181b-5p, hsa-miR-659-5p, hsa-miR-320a-3p, hsa-miR-877-3p, hsa-miR-3941, hsa-miR-4751, hsa-miR-6740-3p
